Set: sick sinus syndrome
Species: Homo sapiens
Database: Harmonizome dataset GWASdb SNP-Phenotype Associations
Description: Xref MGI. (Human Disease Ontology, DOID_13884)
Link: http://jjwanglab.org/gwasdb/gwasdb2/gwasdb2/go_trait/HP:0011704
Set type: phenotype
Association: gene-phenotype associations by manual GWAS curation
Measurement: genetic association by data aggregation from genome-wide association and other genetic association studies

Genes (148):
- MYH6 (myosin heavy chain 6)
- KIAA1755 (KIAA1755)
- CD46 (CD46 molecule)
- CCDC141 (coiled-coil domain containing 141)
- SYT10 (synaptotagmin 10)
- FADS1 (fatty acid desaturase 1)
- CHRM2 (cholinergic receptor muscarinic 2)
- NKX2-5 (NK2 homeobox 5)
- CEP85L (centrosomal protein 85L)
- FNDC3B (fibronectin type III domain containing 3B)
- RFX4 (regulatory factor X4)
- CPNE8 (copine 8)
- TFPI (tissue factor pathway inhibitor)
- RBFOX1 (RNA binding fox-1 homolog 1)
- FAM149B1 (family with sequence similarity 149 member B1)
- PDE11A (phosphodiesterase 11A)
- CPNE5 (copine 5)
- TMEM135 (transmembrane protein 135)
- PADI3 (peptidyl arginine deiminase 3)
- SLC35F1 (solute carrier family 35 member F1)
- ACTN4 (actinin alpha 4)
- CNTN5 (contactin 5)
- GIGYF1 (GRB10 interacting GYF protein 1)
- KCNMA1 (potassium calcium-activated channel subfamily M alpha 1)
- LNPK (lunapark, ER junction formation factor)
- CLCNKA (chloride voltage-gated channel Ka)
- OSBP2 (oxysterol binding protein 2)
- DCP1A (decapping mRNA 1A)
- SERPINI1 (serpin family I member 1)
- SMAD3 (SMAD family member 3)
- TMEM132D (transmembrane protein 132D)
- DAB2IP (DAB2 interacting protein)
- FABP7 (fatty acid binding protein 7)
- CA10 (carbonic anhydrase 10 (inactive))
- EFNA5 (ephrin A5)
- ARRB1 (arrestin beta 1)
- PRKG1 (protein kinase cGMP-dependent 1)
- MAPK1 (mitogen-activated protein kinase 1)
- ZNF385D (zinc finger protein 385D)
- ST8SIA2 (ST8 alpha-N-acetyl-neuraminide alpha-2,8-sialyltransferase 2)
- DOCK4 (dedicator of cytokinesis 4)
- ITPR2 (inositol 1,4,5-trisphosphate receptor type 2)
- MAGI1 (membrane associated guanylate kinase, WW and PDZ domain containing 1)
- CHD6 (chromodomain helicase DNA binding protein 6)
- CMYA5 (cardiomyopathy associated 5)
- KIAA1549L (KIAA1549 like)
- PIEZO2 (piezo type mechanosensitive ion channel component 2)
- CTNNA2 (catenin alpha 2)
- ELAVL2 (ELAV like RNA binding protein 2)
- TP73 (tumor protein p73)
- WDR86 (WD repeat domain 86)
- LGALS4 (galectin 4)
- CNPY3 (canopy FGF signaling regulator 3)
- HOMEZ (homeobox and leucine zipper encoding)
- LDAH (lipid droplet associated hydrolase)
- RASGRF1 (Ras protein specific guanine nucleotide releasing factor 1)
- ARHGEF3 (Rho guanine nucleotide exchange factor 3)
- NCEH1 (neutral cholesterol ester hydrolase 1)
- TK1 (thymidine kinase 1)
- PTK2 (protein tyrosine kinase 2)
- MYH11 (myosin heavy chain 11)
- MAP2 (microtubule associated protein 2)
- ANKRD33B (ankyrin repeat domain 33B)
- CDH4 (cadherin 4)
- MBD5 (methyl-CpG binding domain protein 5)
- ZFPM2 (zinc finger protein, FOG family member 2)
- CACNA1C (calcium voltage-gated channel subunit alpha1 C)
- PARP12 (poly(ADP-ribose) polymerase family member 12)
- VWA3B (von Willebrand factor A domain containing 3B)
- GALNT17 (polypeptide N-acetylgalactosaminyltransferase 17)
- EBF1 (EBF transcription factor 1)
- SLC38A8 (solute carrier family 38 member 8)
- CSMD1 (CUB and Sushi multiple domains 1)
- RALYL (RALY RNA binding protein like)
- TENM4 (teneurin transmembrane protein 4)
- P2RX7 (purinergic receptor P2X 7)
- HS3ST4 (heparan sulfate-glucosamine 3-sulfotransferase 4)
- MCPH1 (microcephalin 1)
- LAMA1 (laminin subunit alpha 1)
- KLHL21 (kelch like family member 21)
- MTPN (myotrophin)
- GABRR1 (gamma-aminobutyric acid type A receptor subunit rho1)
- SEC31B (SEC31 homolog B, COPII component)
- KLHL1 (kelch like family member 1)
- TCF21 (transcription factor 21)
- ALK (ALK receptor tyrosine kinase)
- TGFB2 (transforming growth factor beta 2)
- LINGO2 (leucine rich repeat and Ig domain containing 2)
- TMEM87B (transmembrane protein 87B)
- ITGA1 (integrin subunit alpha 1)
- NCOA1 (nuclear receptor coactivator 1)
- MAP3K5 (mitogen-activated protein kinase kinase kinase 5)
- CACNB2 (calcium voltage-gated channel auxiliary subunit beta 2)
- PPP2R2B (protein phosphatase 2 regulatory subunit Bbeta)
- ITGA9 (integrin subunit alpha 9)
- SERPINB11 (serpin family B member 11)
- HSD17B12 (hydroxysteroid 17-beta dehydrogenase 12)
- CYFIP2 (cytoplasmic FMR1 interacting protein 2)
- RAB40C (RAB40C, member RAS oncogene family)
- EML6 (EMAP like 6)
- ACTA2 (actin alpha 2, smooth muscle)
- SGCZ (sarcoglycan zeta)
- ALG9 (ALG9 alpha-1,2-mannosyltransferase)
- TCF7L1 (transcription factor 7 like 1)
- NKAIN2 (sodium/potassium transporting ATPase interacting 2)
- PIGQ (phosphatidylinositol glycan anchor biosynthesis class Q)
- SSUH2 (ssu-2 homolog)
- LAMB1 (laminin subunit beta 1)
- PPM1H (protein phosphatase, Mg2+/Mn2+ dependent 1H)
- FAS (Fas cell surface death receptor)
- TMEM232 (transmembrane protein 232)
- RNLS (renalase, FAD dependent amine oxidase)
- ANTXR1 (ANTXR cell adhesion molecule 1)
- ZNF516 (zinc finger protein 516)
- TNFRSF10D (TNF receptor superfamily member 10d)
- CLMN (calmin)
- AGPAT5 (1-acylglycerol-3-phosphate O-acyltransferase 5)
- CPQ (carboxypeptidase Q)
- NCALD (neurocalcin delta)
- TRIM67 (tripartite motif containing 67)
- OPCML (opioid binding protein/cell adhesion molecule like)
- DLG2 (discs large MAGUK scaffold protein 2)
- GRM5 (glutamate metabotropic receptor 5)
- VAV3 (vav guanine nucleotide exchange factor 3)
- ACYP2 (acylphosphatase 2)
- TRPM5 (transient receptor potential cation channel subfamily M member 5)
- FAXC (failed axon connections homolog, metaxin like GST domain containing)
- PIP5K1B (phosphatidylinositol-4-phosphate 5-kinase type 1 beta)
- SULT2A1 (sulfotransferase family 2A member 1)
- IDE (insulin degrading enzyme)
- ATP1A2 (ATPase Na+/K+ transporting subunit alpha 2)
- SDHA (succinate dehydrogenase complex flavoprotein subunit A)
- SPEG (striated muscle enriched protein kinase)
- ADORA3 (adenosine A3 receptor)
- SPEN-AS1 (SPEN antisense RNA 1)
- CRYAB (crystallin alpha B)
- CENPO (centromere protein O)
- TAFA2 (TAFA chemokine like family member 2)
- SCN10A (sodium voltage-gated channel alpha subunit 10)
- NACA (nascent polypeptide associated complex subunit alpha)
- PRPF3 (pre-mRNA processing factor 3)
- NCKIPSD (NCK interacting protein with SH3 domain)
- IP6K2 (inositol hexakisphosphate kinase 2)
- MMS19 (MMS19 cytosolic iron-sulfur assembly component)
- MSI1 (musashi RNA binding protein 1)
- PPP4C (protein phosphatase 4 catalytic subunit)
- NAE1 (NEDD8 activating enzyme E1 subunit 1)
- SLC25A20 (solute carrier family 25 member 20)
